# ABprpapap

Organism: Caenorhabditis elegans
Source: Alliance of Genome Resources curated wild-type expression

embryonic cell

Genes expressed here (5):
- hlh-2 (Helix-loop-helix protein hlh-2): (Nematoda Life Stage, immunohistochemistry) PMID:9187144
- ten-1 (EGF-like domain-containing protein;Teneurin-1;Tox-GHH domain-containing protein): (Nematoda Life Stage, in situ reporter) PMID:15936327
- elt-6 (Transcription factor elt-6): (Nematoda Life Stage, in situ reporter) PMID:11532911
- pes-1 (Forkhead box protein pes-1): (Nematoda Life Stage, in situ reporter) PMID:8162851
- egl-18 (Putative transcription factor egl-18): (Nematoda Life Stage, in situ reporter) PMID:11532911

Identifier: WBbt:0006211
Parent terms: is a embryonic cell
